Hereditary Motor and Sensory Neuropathy, Okinawa Type
Rattus norvegicus, Rat Genome Database disease ontology annotations

Identifier: DOID:9001905
Synonyms: hereditary motor and sensory neuropathy, proximal type; HMSNO; HMSNP
Parent terms: is a motor peripheral neuropathy
Evidence codes: ISO sequence orthology

Genes annotated directly (1):
- Tfg (trafficking from ER to golgi regulator): ISO from CTD; ISO from OMIM; ISO from ClinVar PMID:17576681
